# cerebral cortex (part 8 of 12)

Organism: Mus musculus
Source: Alliance of Genome Resources curated wild-type expression
Aspect: anatomical structure
Further genes annotated only to more specific terms: 1659

Genes expressed here, continued:
- Nono: (TS21, RNA in situ) PMID:16033648; (TS27, RNA in situ) PMID:16033648
- Nop10: (TS28, knock-in reporter) PMID:24194600
- Nos1: (TS20, western) PMID:23359715; (TS28, western) PMID:12798291; 13 more
- Nos1ap: (TS28, knock-in reporter) PMID:24194600
- Nos2: (TS23, western) PMID:12798291; (TS28, RT-PCR); 4 more
- Nos3: (TS28, RT-PCR); (TS22, RNA in situ) PMID:14681479
- Nosip: (TS20, immunohistochemistry) PMID:28663132
- Notch1: (TS22, RNA in situ) PMID:22445366; (TS20, RNA in situ) PMID:22445366; 14 more
- Notch2: (TS28, RT-PCR) PMID:19020777; (TS28, RNA in situ) PMID:16602821
- Notch3: (TS28, RT-PCR); (TS28, RNA in situ) PMID:16602821; 1 more
- Notch4: (TS28, RNA in situ) PMID:16602821; (TS28, RT-PCR)
- Nova1: (TS28, RNA in situ) PMID:16602821; (TS27, RNA in situ) PMID:16033648
- Nova2: (TS21, RNA in situ) PMID:16033648; (TS27, immunohistochemistry) PMID:9789075; 3 more
- Npas1: (TS26, RNA in situ) PMID:30635555; (TS26, immunohistochemistry) PMID:15635607; 3 more
- Npas3: (TS23, western) PMID:36313621; (TS27, western) PMID:36313621; 7 more
- Npc1: (TS23, RNA in situ) PMID:10936208
- Npepps: (TS22, RNA in situ) PMID:14681479
- Npr2: (TS22, RNA in situ) PMID:14681479
- Npr3: (TS28, RNA in situ) PMID:16602821; (TS22, RNA in situ) PMID:33798452
- Nptn: (TS28, knock-in reporter) PMID:24194600
- Nptx1: (TS28, RNA in situ) PMID:16602821
- Npvf: (TS23, RNA in situ) PMID:21267068
- Npy: (TS28, RNA in situ) PMID:15226823; (TS23, RNA in situ) PMID:18250082; 2 more
- Npy2r: (TS28, RNA in situ) PMID:16602821
- Npy5r: (TS28, RNA in situ) PMID:16602821
- Nr0b1 (nuclear receptor subfamily 0, group B, member 1): (TS21, RNA in situ) PMID:15618518; (TS28, RT-PCR) PMID:8756567; 1 more
- Nr1d1: (TS27, RNA in situ) PMID:15618518; (TS28, knock-in reporter) PMID:24194600
- Nr1d2: (TS20, RNA in situ) PMID:9620453; (TS22, RNA in situ) PMID:14681479
- Nr1h2: (TS21, RNA in situ) PMID:15618518; (TS27, RNA in situ) PMID:15618518
- Nr2c1: (TS21, RNA in situ) PMID:15618518; (TS22, immunohistochemistry) PMID:26712358
- Nr2c2: (TS28, RNA in situ) PMID:9006963; (TS21, RNA in situ) PMID:15618518; 2 more
- Nr2e1: (TS22, RNA in situ) PMID:14681479; (TS22, RNA in situ) PMID:17953485; 2 more
- Nr2f1: (TS27, RNA in situ) PMID:15618518; (TS23, immunohistochemistry) PMID:15548577; 4 more
- Nr2f2: (TS21, RNA in situ) PMID:15618518; (TS21, immunohistochemistry) PMID:15548577; 9 more
- Nr2f6: (TS28, RNA in situ) PMID:15226823; (TS28, RNA in situ) PMID:16602821; 3 more
- Nr3c1 (nuclear receptor subfamily 3, group C, member 1): (TS28, RNA in situ) PMID:16602821; (TS21, RNA in situ) PMID:15618518
- Nr3c2: (TS27, RNA in situ) PMID:15618518
- Nr4a2: (TS28, RT-PCR) PMID:18784308; (TS22, RNA in situ) PMID:14681479; 5 more
- Nr4a3: (TS21, RNA in situ) PMID:15618518; (TS27, RNA in situ) PMID:15618518
- Nr5a1: (TS21, RNA in situ) PMID:15618518
- Nr6a1: (TS28, knock-in reporter) PMID:24194600; (TS28, knock-in reporter) PMID:19164181; 2 more
- Nras: (TS21, RT-PCR) PMID:28117393; (TS28, RNA in situ) PMID:16602821; 4 more
- Nrbp2: (TS22, western) PMID:18619852; (TS28, immunohistochemistry) PMID:18619852; 1 more
- Nrcam: (TS22, RNA in situ) PMID:14681479; (TS24, immunohistochemistry) PMID:11329126; 2 more
- Nrep: (TS22, RNA in situ) PMID:21873192; (TS28, RNA in situ) PMID:16602821
- Nrg1: (TS23, RT-PCR) PMID:24101523; (TS23, RNA in situ) PMID:9342050; 7 more
- Nrg3: (TS28, RNA in situ) PMID:9275162; (TS20, RNA in situ) PMID:12878679; 1 more
- Nrg4: (TS27, RT-PCR) PMID:29317193
- Nrgn: (TS27, RNA in situ) PMID:20693275; (TS28, RT-PCR) PMID:20693275; 5 more
- Nrgnos: (TS23, RT-PCR) PMID:20693275; (TS27, RT-PCR) PMID:20693275; 6 more
- Nrip1: (TS22, RNA in situ) PMID:14681479; (TS28, RNA in situ) PMID:16602821
- Nrk (Nik related kinase): (TS22, RNA in situ) PMID:14681479
- Nrn1: (TS28, RT-PCR) PMID:18265009
- Nrn1l: (TS28, RT-PCR) PMID:18265009
- Nrp1: (TS27, RT-PCR) PMID:23416452; (TS25, RT-PCR) PMID:23416452; 5 more
- Nrp2 (neuropilin 2): (TS28, RNA in situ) PMID:16602821; (TS27, RNA in situ) PMID:9331348; 1 more
- Nrsn1: (TS27, western) PMID:16527258; (TS23, western) PMID:16527258; 3 more
- Nrsn2: (TS27, western) PMID:16527258; (TS23, western) PMID:16527258; 2 more
- Nrtn: (TS28, RNA in situ) PMID:16602821
- Nrxn1 (neurexin I): (TS28, knock-in reporter) PMID:24194600; (TS28, immunohistochemistry) PMID:19926856
- Nrxn3: (TS23, RNA in situ) PMID:7722633
- Nsd1: (TS28, RNA in situ) PMID:15226823; (TS27, RNA in situ) PMID:15618518
- Nsd2: (TS22, RNA in situ) PMID:14681479
- Nsd3: (TS28, knock-in reporter) PMID:24194600
- Nsdhl: (TS22, RNA in situ) PMID:14681479; (TS28, immunohistochemistry) PMID:21129721; 1 more
- Nsf: (TS28, RNA in situ) PMID:16602821; (TS28, knock-in reporter) PMID:24194600; 1 more
- Nsfl1c: (TS28, RNA in situ) PMID:16602821
- Nsg1: (TS28, RNA in situ) PMID:16602821
- Nsg2: (TS22, RNA in situ) PMID:18725516; (TS22, RNA in situ) PMID:21873192
- Nsmf: (TS22, RNA in situ) PMID:15018815; (TS28, RNA in situ) PMID:16602821; 1 more
- Nsun5: (TS28, knock-in reporter) PMID:24194600
- Nsun7: (TS28, knock-in reporter) PMID:24194600
- Nt5c: (TS28, knock-in reporter) PMID:24194600
- Nt5c2: (TS22, RNA in situ) PMID:14681479
- Nt5c3: (TS22, RNA in situ) PMID:14681479
- Nt5e: (TS28, RT-PCR)
- Ntan1: (TS28, RT-PCR); (TS22, RNA in situ) PMID:14681479
- Ntaq1: (TS28, knock-in reporter) PMID:24194600
- Ntf3 (neurotrophin 3): (TS23, RT-PCR) PMID:25085976; (TS27, RT-PCR) PMID:25085976; 4 more
- Ntm: (TS22, RNA in situ) PMID:14681479; (TS28, RNA in situ) PMID:16602821; 1 more
- Ntn1: (TS28, RNA in situ) PMID:16602821; (TS23, western) PMID:39000184; 7 more
- Ntn4: (TS28, RNA in situ) PMID:16602821; (TS28, RNA in situ) PMID:10940631; 2 more
- Ntng1: (TS22, RNA in situ) PMID:19521500; (TS24, immunohistochemistry) PMID:11804778
- Ntng2: (TS22, RNA in situ) PMID:11804778; (TS27, RNA in situ) PMID:11804778
- Ntrk1: (TS28, RNA in situ) PMID:16602821
- Ntrk2: (TS28, RNA in situ) PMID:18760367; (TS28, RNA in situ) PMID:16602821; 14 more
- Ntrk3: (TS22, RNA in situ) PMID:14681479; (TS28, RNA in situ) PMID:16602821; 1 more
- Nts: (TS28, RNA in situ) PMID:16602821
- Ntsr1: (TS28, RNA in situ) PMID:16602821; (TS28, RT-PCR)
- Nuak1: (TS27, western) PMID:27458373; (TS24, RT-PCR) PMID:27458373; 13 more
- Nub1: (TS28, knock-in reporter) PMID:24194600; (TS23, RNA in situ) PMID:21267068
- Nucleolin: (TS23, RNA in situ) PMID:21122108; (TS21, RNA in situ) PMID:16033648; 1 more
- Nudc: (TS22, RNA in situ) PMID:14681479
- Nudt13: (TS28, knock-in reporter) PMID:24194600
- Nudt2: (TS22, RNA in situ) PMID:14681479
- Nudt21: (TS28, RNA in situ) PMID:16602821; (TS27, RNA in situ) PMID:16033648; 2 more
- Nudt5: (TS22, RNA in situ) PMID:14681479; (TS28, knock-in reporter) PMID:24194600
- Nudt9: (TS28, RNA in situ) PMID:16602821
- Nuf2: (TS22, RNA in situ) PMID:14681479
- Numb: (TS27, western) PMID:17253625; (TS23, western) PMID:17253625; 7 more
- Numbl: (TS28, RNA in situ) PMID:11922143; (TS28, RNA in situ) PMID:16602821
- Nup133: (TS28, knock-in reporter) PMID:24194600
- Nup153: (TS26, western) PMID:31427429; (TS27, western) PMID:31427429; 1 more
- Nup37: (TS28, knock-in reporter) PMID:24194600
- Nup50: (TS28, RNA in situ) PMID:16602821
- Nup62: (TS28, knock-in reporter) PMID:24194600
- Nup88: (TS28, western) PMID:31427429; (TS26, western) PMID:31427429; 3 more
- Nup98: (TS21, RNA in situ) PMID:16033648; (TS26, western) PMID:31427429; 2 more
- Nutf2: (TS23, RNA in situ) PMID:21267068
- Nwd1: (TS28, western) PMID:30004576; (TS27, RNA in situ) PMID:30004576; 1 more
- Nwd2: (TS28, RNA in situ) PMID:36341976
- Nxf1: (TS22, RNA in situ) PMID:21966449; (TS27, RNA in situ) PMID:16033648; 1 more
- Nxf2: (TS28, RT-PCR) PMID:11566096; (TS28, RT-PCR) PMID:23675524; 2 more
- Nxf7: (TS21, RNA in situ) PMID:16033648; (TS28, RT-PCR) PMID:23675524; 3 more
- Nxn: (TS28, knock-in reporter) PMID:24194600
- Nxph1: (TS21, RNA in situ) PMID:18250082; (TS23, RNA in situ) PMID:18250082
- Nxph3: (TS22, RNA in situ) PMID:30635555
- Nxt1: (TS21, RNA in situ) PMID:16033648; (TS27, RNA in situ) PMID:16033648
- Nyap1: (TS23, RNA in situ) PMID:21267068
- Oasl2 (2'-5' oligoadenylate synthetase-like 2): (TS28, RNA in situ) PMID:16602821
- Oat: (TS22, RNA in situ) PMID:14681479
- Oaz1: (TS28, RT-PCR)
- Ocln (occludin): (TS28, RT-PCR); (TS22, RNA in situ) PMID:14681479
- Odc1: (TS22, RNA in situ) PMID:14681479; (TS28, knock-in reporter) PMID:24194600; 1 more
- Odf2: (TS23, RT-PCR) PMID:30626697
- Ofd1: (TS22, RNA in situ) PMID:11179005; (TS24, RNA in situ) PMID:11179005
- Ogdh: (TS28, RNA in situ) PMID:16901643; (TS25, RT-PCR) PMID:27215380; 1 more
- Ogfrl1 (opioid growth factor receptor-like 1): (TS21, RNA in situ) PMID:21862448; (TS25, RNA in situ) PMID:21862448; 1 more
- Ogt: (TS22, RNA in situ) PMID:14681479
- Oip5os1: (TS28, RT-PCR) PMID:29887379
- Olfm1: (TS22, western) PMID:10854240; (TS28, RNA in situ) PMID:15927402; 11 more
- Olfm2: (TS28, western) PMID:25218043
- Olig1: (TS27, immunohistochemistry) PMID:16148239; (TS28, RNA in situ) PMID:16602821; 3 more
- Olig2: (TS21, immunohistochemistry) PMID:39392208; (TS26, RNA in situ) PMID:30635555; 9 more
- Olig3: (TS21, RNA in situ) PMID:15618518
- Omp: (TS28, RT-PCR); (TS28, RNA in situ) PMID:16602821
- Onecut1 (one cut domain, family member 1): (TS21, RNA in situ) PMID:15618518
- Onecut3: (TS22, RNA in situ) PMID:14681479
- Ooep: (TS25, RT-PCR) PMID:23416452; (TS28, RT-PCR) PMID:23416452
- Oosp2: (TS28, RNA in situ) PMID:16602821
- Opalin: (TS28, immunohistochemistry) PMID:18490449
- Opcml: (TS24, RNA in situ) PMID:34599206
- Ophn1: (TS28, RNA in situ) PMID:12932438; (TS28, RNA in situ) PMID:16602821
- Oprd1: (TS28, RT-PCR); (TS28, RNA in situ) PMID:15226823
- Oprk1: (TS25, RNA in situ) PMID:9502813; (TS26, RNA in situ) PMID:9502813; 1 more
- Oprl1: (TS28, RT-PCR)
- Oprm1: (TS26, RNA in situ) PMID:9502813
- Optn: (TS22, RNA in situ) PMID:14681479
- Or1e21: (TS28, RNA in situ) PMID:16602821
- Or2y7: (TS28, RNA in situ) PMID:16602821
- Or8b39: (TS28, RNA in situ) PMID:16602821
- Os9: (TS22, RNA in situ) PMID:14681479
- Osbp: (TS27, western) PMID:26576957; (TS22, RT-PCR) PMID:26576957; 5 more
- Osbpl1a: (TS28, RNA in situ) PMID:16602821
- Osbpl6: (TS23, RNA in situ) PMID:21267068
- Osr1: (TS27, RNA in situ) PMID:15618518
- Osr2: (TS27, RNA in situ) PMID:15618518
- Ostf1: (TS28, western) PMID:28936620
- Ostm1: (TS27, RNA in situ) PMID:12627228; (TS28, RNA in situ) PMID:12627228
- Otogl: (TS28, RT-PCR) PMID:23122586
- Otp: (TS21, RNA in situ) PMID:15618518; (TS27, RNA in situ) PMID:15618518; 1 more
- Otub1: (TS27, RNA in situ) PMID:15618518; (TS28, knock-in reporter) PMID:24194600
- Otud4: (TS22, RT-PCR) PMID:35830814; (TS28, knock-in reporter) PMID:24194600; 1 more
- Otud6b: (TS28, knock-in reporter) PMID:28343629; (TS28, knock-in reporter) PMID:24194600
- Otx1: (TS23, western) PMID:29273633; (TS21, western) PMID:29273633; 9 more
- Otx2: (TS28, RNA in situ) PMID:16602821; (TS21, RNA in situ) PMID:15618518; 2 more
- Ovol1: (TS28, knock-in reporter) PMID:24194600
- Oxr1: (TS28, RNA in situ) PMID:26668325
- P2rx4: (TS28, RNA in situ) PMID:16602821
- P2ry1: (TS28, RT-PCR)
- P2ry12: (TS24, immunohistochemistry) PMID:40490799; (TS22, RNA in situ) PMID:30635555; 1 more
- P3h4: (TS22, RNA in situ) PMID:14681479
- P4ha3: (TS22, RNA in situ) PMID:14681479
- P4htm: (TS23, RT-PCR) PMID:33298456; (TS28, RT-PCR) PMID:33298456; 1 more
- Pabir2: (TS28, RNA in situ) PMID:16602821
- Pabpc1: (TS21, western) PMID:37704377; (TS21, RNA in situ) PMID:16033648; 6 more
- Pabpc1l2b (poly(A) binding protein, cytoplasmic 1-like 2B): (TS21, western) PMID:37704377; (TS24, western) PMID:37704377; 4 more
- Pabpc2 (poly(A) binding protein, cytoplasmic 2): (TS21, RNA in situ) PMID:16033648; (TS27, RNA in situ) PMID:16033648
- Pabpc4: (TS27, RNA in situ) PMID:16033648; (TS21, RNA in situ) PMID:16033648; 2 more
- Pabpc5: (TS21, RNA in situ) PMID:16033648; (TS27, RNA in situ) PMID:16033648
- Pabpc6: (TS21, RNA in situ) PMID:16033648; (TS27, RNA in situ) PMID:16033648
- Pabpn1: (TS21, RNA in situ) PMID:16033648; (TS27, RNA in situ) PMID:16033648; 1 more
- Pacsin1: (TS28, RNA in situ) PMID:16602821
- Pacsin3: (TS28, RNA in situ) PMID:16602821
- Padi2: (TS28, immunohistochemistry) PMID:19830834; (TS28, RT-PCR) PMID:19830834; 1 more
- Paf1: (TS21, western) PMID:23791194; (TS25, western) PMID:23791194; 4 more
- Pafah1b1: (TS20, RNA in situ) PMID:11344260; (TS22, RNA in situ) PMID:14681479; 4 more
- Pafah1b2: (TS21, RNA in situ) PMID:20725507; (TS22, RNA in situ) PMID:14681479; 1 more
- Pafah1b3: (TS21, RNA in situ) PMID:20725507; (TS28, RNA in situ) PMID:16602821; 2 more
- Pafah2: (TS22, RNA in situ) PMID:14681479
- Pag1: (TS28, RNA in situ) PMID:21915273; (TS27, RNA in situ) PMID:21915273
- Paics: (TS22, RNA in situ) PMID:14681479
- Pak1: (TS26, western) PMID:12950086; (TS28, western) PMID:12950086; 13 more
- Pak2: (TS28, western) PMID:19819308; (TS22, western) PMID:19819308; 3 more
- Pak3: (TS23, immunohistochemistry) PMID:19819308; (TS23, western) PMID:19819308; 5 more
- Pak4: (TS22, RNA in situ) PMID:14681479
- Pak5: (TS28, RNA in situ) PMID:14517284; (TS28, RT-PCR) PMID:30578296
- Pak6: (TS28, RNA in situ) PMID:16602821
- Palb2: (TS28, knock-in reporter) PMID:24194600
- Pals1: (TS22, western) PMID:19506035; (TS22, immunohistochemistry) PMID:19506035
- Pam: (TS22, RNA in situ) PMID:21873192
- Pam16 (presequence translocase-asssociated motor 16): (TS28, immunohistochemistry) PMID:12704206
- Pank1: (TS22, RNA in situ) PMID:14681479
- Pank3: (TS22, RNA in situ) PMID:14681479; (TS28, knock-in reporter) PMID:24194600
- Pank4: (TS22, RNA in situ) PMID:14681479
- Paox: (TS28, RNA in situ) PMID:16602821
- Papola: (TS22, RNA in situ) PMID:14681479
- Pappa2: (TS22, RNA in situ) PMID:14681479
- Papss1: (TS22, RNA in situ) PMID:14681479
- Paqr7: (TS28, knock-in reporter) PMID:24194600
- Pard3 (par-3 family cell polarity regulator): (TS28, knock-in reporter) PMID:24194600; (TS28, immunohistochemistry) PMID:10934475; 1 more
- Pard6a: (TS28, immunohistochemistry) PMID:10934475; (TS28, knock-in reporter) PMID:24194600
- Pard6g: (TS22, RNA in situ) PMID:19521500
- Parg: (TS28, knock-in reporter) PMID:24194600
- Park7: (TS28, RNA in situ) PMID:16602821
- Parp1: (TS23, RT-PCR) PMID:34708032; (TS28, western) PMID:34942119; 4 more
- Parp16: (TS28, knock-in reporter) PMID:24194600
- Parp2: (TS28, RNA in situ) PMID:16602821
- Parp4 (poly (ADP-ribose) polymerase family, member 4): (TS21, RT-PCR) PMID:27224923
- Parp9 (poly (ADP-ribose) polymerase family, member 9): (TS25, RNA in situ) PMID:18069692; (TS22, RNA in situ) PMID:18069692; 2 more
- Parva: (TS22, RNA in situ) PMID:14681479
- Parvb: (TS22, RNA in situ) PMID:14681479
- Patz1: (TS22, RT-PCR) PMID:33898458; (TS25, RT-PCR) PMID:33898458; 3 more
- Pax1: (TS21, RNA in situ) PMID:15618518
- Pax4: (TS21, RNA in situ) PMID:15618518
- Pax6: (TS22, knock-in reporter) PMID:29391173; (TS21, western) PMID:34046991; 101 more
- Pax7: (TS22, RNA in situ) PMID:14681479
- Paxbp1: (TS22, RNA in situ) PMID:14681479
- Pbk: (TS22, RNA in situ) PMID:14681479; (TS28, RNA in situ) PMID:15226823
- Pbrm1: (TS24, RT-PCR) PMID:26655900
- Pbx1: (TS21, RNA in situ) PMID:15618518; (TS27, RNA in situ) PMID:15618518
- Pbx3: (TS27, RNA in situ) PMID:15618518; (TS23, RNA in situ) PMID:18250082; 2 more
- Pcbp2: (TS21, RNA in situ) PMID:16033648; (TS27, RNA in situ) PMID:16033648
- Pcbp3: (TS27, RNA in situ) PMID:16033648; (TS22, RNA in situ) PMID:14681479; 1 more
- Pcbp4: (TS21, RNA in situ) PMID:16033648
- Pcca: (TS22, RNA in situ) PMID:14681479; (TS28, RNA in situ) PMID:15226823
- Pcdh12: (TS28, RNA in situ) PMID:16602821
- Pcdh15: (TS24, RNA in situ) PMID:11429292
- Pcdh17: (TS22, RNA in situ) PMID:14681479
- Pcdh18: (TS27, RNA in situ) PMID:11716507
- Pcdh19: (TS23, knock-in reporter) PMID:29301106; (TS20, RT-PCR) PMID:27378146; 8 more
- Pcdh7: (TS20, RT-PCR) PMID:29548751; (TS28, RT-PCR) PMID:29548751; 13 more
- Pcdh9: (TS28, knock-in reporter) PMID:24194600; (TS27, RNA in situ) PMID:15328020; 1 more
- Pcdha: (TS22, RNA in situ) PMID:14681479
- Pcdha1: (TS28, RT-PCR) PMID:32633719
- Pcdha10 (protocadherin alpha 10): (TS28, RNA in situ) PMID:9655502; (TS28, RT-PCR) PMID:32633719
- Pcdha11: (TS28, RNA in situ) PMID:9655502; (TS28, RT-PCR) PMID:32633719
- Pcdha12: (TS28, RNA in situ) PMID:9655502; (TS28, RT-PCR) PMID:32633719
- Pcdha2: (TS28, RT-PCR) PMID:32633719
- Pcdha3: (TS28, RT-PCR) PMID:32633719
- Pcdha4: (TS28, RT-PCR) PMID:32633719; (TS28, RNA in situ) PMID:9655502; 1 more
- Pcdha5: (TS28, RNA in situ) PMID:9655502; (TS28, RT-PCR) PMID:32633719
- Pcdha6: (TS28, RT-PCR) PMID:32633719; (TS28, RNA in situ) PMID:9655502
- Pcdha7: (TS28, RNA in situ) PMID:9655502; (TS28, RT-PCR) PMID:32633719
- Pcdha8: (TS28, RT-PCR) PMID:32633719
- Pcdha9: (TS28, RT-PCR) PMID:32633719; (TS28, RNA in situ) PMID:9655502
- Pcdhac1: (TS28, RT-PCR) PMID:32633719
- Pcdhac2: (TS28, RT-PCR) PMID:32633719
- Pcdhb1: (TS28, RT-PCR) PMID:32633719; (TS28, RT-PCR) PMID:18279309; 1 more
- Pcdhb10: (TS28, RT-PCR) PMID:32633719
- Pcdhb11: (TS24, RT-PCR) PMID:18279309; (TS28, RT-PCR) PMID:32633719; 1 more
- Pcdhb12 (protocadherin beta 12): (TS28, RT-PCR) PMID:32633719
- Pcdhb13: (TS24, RT-PCR) PMID:18279309; (TS28, RT-PCR) PMID:18279309; 1 more
- Pcdhb14: (TS28, RT-PCR) PMID:32633719
- Pcdhb15: (TS28, RT-PCR) PMID:32633719
- Pcdhb16: (TS24, RT-PCR) PMID:18279309; (TS28, immunohistochemistry) PMID:18279309; 2 more
- Pcdhb17: (TS28, RT-PCR) PMID:32633719
- Pcdhb18: (TS28, RT-PCR) PMID:32633719
- Pcdhb19: (TS24, RT-PCR) PMID:18279309; (TS28, RT-PCR) PMID:18279309; 1 more
- Pcdhb2: (TS28, RT-PCR) PMID:32633719
- Pcdhb20: (TS28, RT-PCR) PMID:32633719
- Pcdhb21: (TS28, RT-PCR) PMID:32633719
- Pcdhb22: (TS28, RT-PCR) PMID:18279309; (TS28, RT-PCR) PMID:32633719; 1 more
- Pcdhb3 (protocadherin beta 3): (TS24, RT-PCR) PMID:18279309; (TS28, RT-PCR) PMID:32633719; 1 more
- Pcdhb4: (TS28, RT-PCR) PMID:32633719
- Pcdhb5: (TS28, RT-PCR) PMID:18279309; (TS28, RT-PCR) PMID:32633719; 1 more
- Pcdhb6: (TS28, RT-PCR) PMID:32633719
- Pcdhb7: (TS24, RT-PCR) PMID:18279309; (TS28, RT-PCR) PMID:32633719; 1 more
- Pcdhb8: (TS28, RT-PCR) PMID:32633719; (TS28, RT-PCR) PMID:18279309; 1 more
- Pcdhb9 (protocadherin beta 9): (TS24, RT-PCR) PMID:18279309; (TS28, RT-PCR) PMID:32633719; 1 more
- Pcdhg: (TS22, RNA in situ) PMID:14681479
- Pcdhga1: (TS28, immunohistochemistry) PMID:15964765; (TS28, RT-PCR) PMID:32633719
- Pcdhga10: (TS28, RT-PCR) PMID:32633719
- Pcdhga11: (TS28, RT-PCR) PMID:32633719
- Pcdhga12: (TS28, RT-PCR) PMID:32633719
- Pcdhga2: (TS28, RT-PCR) PMID:32633719
- Pcdhga3 (protocadherin gamma subfamily A, 3): (TS28, RT-PCR) PMID:32633719
- Pcdhga4: (TS28, RT-PCR) PMID:32633719
- Pcdhga5 (protocadherin gamma subfamily A, 5): (TS28, RT-PCR) PMID:32633719
- Pcdhga6: (TS28, RT-PCR) PMID:32633719
- Pcdhga7: (TS28, RT-PCR) PMID:32633719
- Pcdhga8: (TS28, RT-PCR) PMID:32633719
- Pcdhga9 (protocadherin gamma subfamily A, 9): (TS28, RT-PCR) PMID:32633719
- Pcdhgb1: (TS28, western) PMID:15581637; (TS28, RT-PCR) PMID:32633719
- Pcdhgb2 (protocadherin gamma subfamily B, 2): (TS28, RT-PCR) PMID:32633719
- Pcdhgb4: (TS28, immunohistochemistry) PMID:15964765; (TS28, RT-PCR) PMID:32633719
- Pcdhgb5: (TS28, RT-PCR) PMID:32633719
- Pcdhgb6 (protocadherin gamma subfamily B, 6): (TS28, RT-PCR) PMID:32633719
- Pcdhgb7: (TS28, RT-PCR) PMID:32633719
- Pcdhgb8: (TS28, RT-PCR) PMID:32633719
- Pcdhgc3: (TS28, immunohistochemistry) PMID:15964765; (TS28, RT-PCR) PMID:32633719
- Pcdhgc4: (TS28, RT-PCR) PMID:32633719
- Pcdhgc5: (TS28, RT-PCR) PMID:32633719
- Pcgf1: (TS28, knock-in reporter) PMID:24194600
- Pcgf2: (TS26, RNA in situ) PMID:16786585
- Pcgf3: (TS22, RNA in situ) PMID:30186101
- Pcid2: (TS28, RNA in situ) PMID:15226823
- Pck1: (TS25, RT-PCR) PMID:27215380
- Pck2: (TS25, RT-PCR) PMID:27215380; (TS22, RNA in situ) PMID:14681479
- Pclo: (TS28, RNA in situ) PMID:16602821
- Pcna: (TS28, RT-PCR) PMID:28437249; (TS27, western) PMID:34046991; 11 more
- Pcnt: (TS21, immunohistochemistry) PMID:16534625
- Pcnx3: (TS28, knock-in reporter) PMID:24194600
- Pcp2: (TS28, RNA in situ) PMID:16602821
- Pcp4: (TS26, RNA in situ) PMID:23401504; (TS27, RNA in situ) PMID:12609609; 6 more
- Pcp4l1: (TS28, RNA in situ) PMID:15053978; (TS28, knock-in reporter) PMID:24194600
- Pcsk1: (TS25, immunohistochemistry) PMID:15018810
- Pcsk1n: (TS25, immunohistochemistry) PMID:15018810; (TS28, RNA in situ) PMID:15226823; 1 more
- Pcsk5: (TS28, RNA in situ) PMID:16354705; (TS28, knock-in reporter) PMID:24194600; 1 more
- Pcx: (TS25, RT-PCR) PMID:27215380; (TS22, RNA in situ) PMID:14681479
- Pcyt1a: (TS28, RNA in situ) PMID:16602821; (TS22, RNA in situ) PMID:14681479
- Pcyt1b: (TS26, RT-PCR) PMID:12842190; (TS22, RNA in situ) PMID:14681479; 2 more
- Pcyt2: (TS22, RNA in situ) PMID:14681479
- Pdcd11: (TS27, RNA in situ) PMID:16033648; (TS21, RNA in situ) PMID:16033648
- Pde10a: (TS22, RNA in situ) PMID:14681479; (TS23, RNA in situ) PMID:21267068
- Pde11a: (TS28, immunohistochemistry) PMID:33127481; (TS27, immunohistochemistry) PMID:33127481
- Pde12: (TS28, knock-in reporter) PMID:24194600
- Pde1a (phosphodiesterase 1A, calmodulin-dependent): (TS22, RNA in situ) PMID:14681479
- Pde1b: (TS23, RNA in situ) PMID:17953485; (TS22, RNA in situ) PMID:17953485; 3 more
- Pde1c: (TS28, RNA in situ) PMID:16602821; (TS28, RT-PCR); 1 more
- Pde2a (phosphodiesterase 2A, cGMP-stimulated): (TS22, RNA in situ) PMID:14681479
- Pde3b: (TS22, RNA in situ) PMID:14681479
- Pde4a: (TS22, RNA in situ) PMID:14681479
- Pde4b: (TS22, RNA in situ) PMID:14681479
- Pde4d: (TS22, RNA in situ) PMID:14681479
- Pde4dip: (TS22, RNA in situ) PMID:14681479
- Pde5a: (TS22, RNA in situ) PMID:14681479
- Pde6d: (TS22, RNA in situ) PMID:14681479
- Pde7a: (TS22, RNA in situ) PMID:14681479
- Pde7b: (TS28, RNA in situ) PMID:16602821
- Pde8a (phosphodiesterase 8A): (TS28, knock-in reporter) PMID:24194600
- Pde8b: (TS22, RNA in situ) PMID:14681479
- Pde9a: (TS22, RNA in situ) PMID:14681479
- Pdgfa: (TS28, RNA in situ) PMID:1986867; (TS28, RT-PCR); 1 more
- Pdgfra: (TS28, RNA in situ) PMID:16908628; (TS28, RNA in situ) PMID:15226823; 11 more
- Pdgfrb: (TS28, immunohistochemistry) PMID:37576598; (TS22, immunohistochemistry) PMID:34819341; 1 more
- Pdha1: (TS25, RT-PCR) PMID:27215380; (TS23, immunohistochemistry) PMID:7510589; 1 more
- Pdha2 (pyruvate dehydrogenase E1 alpha 2): (TS22, RNA in situ) PMID:14681479
- Pdhb: (TS22, RNA in situ) PMID:14681479; (TS20, RT-PCR) PMID:31097699; 1 more
- Pdhx: (TS22, RNA in situ) PMID:14681479
- Pdia3 (protein disulfide isomerase associated 3): (TS28, RT-PCR)
- Pdk1 (pyruvate dehydrogenase kinase, isoenzyme 1): (TS22, RNA in situ) PMID:14681479; (TS25, RT-PCR) PMID:27215380
- Pdk2 (pyruvate dehydrogenase kinase, isoenzyme 2): (TS25, RT-PCR) PMID:27215380
- Pdk3 (pyruvate dehydrogenase kinase, isoenzyme 3): (TS25, RT-PCR) PMID:27215380; (TS22, RNA in situ) PMID:14681479
- Pdk4: (TS25, RT-PCR) PMID:27215380
- Pdp2 (pyruvate dehydrogenase phosphatase catalytic subunit 2): (TS22, RNA in situ) PMID:19521500; (TS25, RT-PCR) PMID:27215380
- Pdpk1: (TS28, RNA in situ) PMID:16602821
- Pdpn: (TS28, RNA in situ) PMID:16602821
- Pdpr: (TS25, RT-PCR) PMID:27215380
- Pdrg1 (p53 and DNA damage regulated 1): (TS25, RT-PCR) PMID:38697111
- Pds5a: (TS22, RNA in situ) PMID:14681479
- Pds5b: (TS22, RNA in situ) PMID:14681479
- Pdss2 (prenyl (solanesyl) diphosphate synthase, subunit 2): (TS28, knock-in reporter) PMID:24194600
- Pdxdc1 (pyridoxal-dependent decarboxylase domain containing 1): (TS28, RNA in situ) PMID:16602821
- Pdxk: (TS22, RNA in situ) PMID:14681479
- Pdxp: (TS22, RNA in situ) PMID:14681479
- Pdyn: (TS28, RNA in situ) PMID:16602821
- Pdzd8: (TS28, knock-in reporter) PMID:24194600; (TS28, RNA in situ) PMID:15226823
- Pdzk1ip1: (TS28, RNA in situ) PMID:16602821
- Pdzrn3: (TS23, RNA in situ) PMID:21267068; (TS22, RNA in situ) PMID:30635555; 1 more
- Pea15a: (TS28, western) PMID:7861130
- Pecam1: (TS28, RNA in situ) PMID:16602821; (TS26, immunohistochemistry) PMID:38269113
- Peg10: (TS27, RNA in situ) PMID:16033648; (TS21, RNA in situ) PMID:16033648
- Peg3: (TS21, RNA in situ) PMID:15618518; (TS27, RNA in situ) PMID:8563758
- Peli1: (TS22, RNA in situ) PMID:22028030
- Pelp1: (TS27, RT-PCR) PMID:15846512; (TS23, RT-PCR) PMID:15846512; 2 more
- Pemt: (TS28, RNA in situ) PMID:16602821
- Penk: (TS26, RNA in situ) PMID:30635555; (TS28, RT-PCR); 3 more
- Pepd (peptidase D): (TS28, RT-PCR)
- Per1: (TS28, RNA in situ) PMID:16602821
- Per2: (TS21, RNA in situ) PMID:15618518; (TS28, RNA in situ) PMID:16602821; 1 more
- Per3 (period circadian clock 3): (TS27, RNA in situ) PMID:30971765; (TS28, RNA in situ) PMID:30971765
- Pes1: (TS28, knock-in reporter) PMID:24194600
- Pex14: (TS22, RNA in situ) PMID:14681479
- Pex2: (TS22, RNA in situ) PMID:19521500
- Pex26: (TS28, knock-in reporter) PMID:24194600
- Pex5: (TS26, immunohistochemistry) PMID:14586000; (TS23, RNA in situ) PMID:21267068; 1 more
- Pex5l: (TS28, RNA in situ) PMID:34163074
- Pfas: (TS22, RNA in situ) PMID:14681479
- Pfdn5: (TS28, knock-in reporter) PMID:24194600
- Pfdn6: (TS28, knock-in reporter) PMID:24194600
- Pfkfb2: (TS22, RNA in situ) PMID:14681479
- Pfkfb3 (6-phosphofructo-2-kinase/fructose-2,6-biphosphatase 3): (TS22, RNA in situ) PMID:14681479
- Pfkfb4: (TS28, RNA in situ) PMID:16602821; (TS22, RNA in situ) PMID:14681479
- Pfkl: (TS22, RNA in situ) PMID:14681479; (TS25, RT-PCR) PMID:27215380
- Pfkm: (TS22, RNA in situ) PMID:14681479
- Pfkp (phosphofructokinase, platelet): (TS22, RNA in situ) PMID:14681479
- Pfn2: (TS22, western) PMID:28790189; (TS20, western) PMID:28790189; 4 more
- Pgam1: (TS22, RNA in situ) PMID:14681479
- Pgam2: (TS22, RNA in situ) PMID:14681479; (TS25, RT-PCR) PMID:27215380
- Pgap2: (TS24, knock-in reporter) PMID:31232685
- Pgk1: (TS23, RNA in situ) PMID:21267068; (TS28, RT-PCR) PMID:8156917; 3 more
- Pgm1: (TS20, RT-PCR) PMID:31097699; (TS25, RT-PCR) PMID:27215380
- Pgm2: (TS25, RT-PCR) PMID:27215380; (TS22, RNA in situ) PMID:14681479
- Pgm2l1 (phosphoglucomutase 2-like 1): (TS22, RNA in situ) PMID:14681479
- Pgm3: (TS25, RT-PCR) PMID:27215380
- Pgrmc1: (TS22, RNA in situ) PMID:14681479
- Phactr1: (TS24, RNA in situ) PMID:22766235; (TS27, immunohistochemistry) PMID:28803787; 4 more
- Phactr2: (TS24, RNA in situ) PMID:22766235; (TS27, RNA in situ) PMID:22766235; 1 more
- Phactr3: (TS24, RNA in situ) PMID:22766235; (TS27, RNA in situ) PMID:22766235
- Phactr4: (TS28, RNA in situ) PMID:16602821; (TS20, immunohistochemistry) PMID:22766235
- Phb2: (TS22, RNA in situ) PMID:14681479
- Phc1: (TS22, RNA in situ) PMID:14681479; (TS21, RNA in situ) PMID:15618518; 1 more
- Phc2 (polyhomeotic 2): (TS28, northern) PMID:15580621; (TS25, northern) PMID:15580621; 3 more
- Phc3: (TS26, RNA in situ) PMID:16786585
- Phf10: (TS27, RNA in situ) PMID:15618518; (TS24, RT-PCR) PMID:26655900; 2 more
- Phf2: (TS22, RNA in situ) PMID:14681479
- Phf20: (TS26, immunohistochemistry) PMID:22072714
- Phf21a: (TS23, RT-PCR) PMID:39395799; (TS24, RT-PCR) PMID:39395799; 8 more
- Phf21b: (TS20, western) PMID:32820037; (TS26, western) PMID:32820037; 12 more
- Phf24: (TS28, knock-in reporter) PMID:24194600; (TS28, RNA in situ) PMID:16602821
- Phf3: (TS28, RNA in situ) PMID:16602821
- Phf6: (TS27, immunohistochemistry) PMID:30403997; (TS27, immunohistochemistry) PMID:17698420; 18 more
- Phf8: (TS24, RNA in situ) PMID:16199551
- Phgdh: (TS22, RNA in situ) PMID:14681479
- Phip: (TS28, RNA in situ) PMID:16602821; (TS21, RNA in situ) PMID:15618518
- Phka1: (TS25, RT-PCR) PMID:27215380
- Phkb: (TS25, RT-PCR) PMID:27215380
- Phkg1: (TS25, RT-PCR) PMID:27215380
- Phkg2: (TS28, knock-in reporter) PMID:24194600; (TS25, RT-PCR) PMID:27215380
- Phox2a: (TS27, RNA in situ) PMID:15618518; (TS21, RNA in situ) PMID:15618518
- Phpt1: (TS28, immunohistochemistry) PMID:19396692; (TS22, RNA in situ) PMID:14681479
- Phyh: (TS22, RNA in situ) PMID:14681479
- Pi4k2a: (TS28, knock-in reporter) PMID:19581584; (TS22, RNA in situ) PMID:14681479
- Pi4ka: (TS22, RNA in situ) PMID:14681479
- Pias4: (TS28, RT-PCR) PMID:10854042
- Pibf1: (TS28, knock-in reporter) PMID:24194600
- Piezo1: (TS20, RNA in situ) PMID:38411929; (TS22, RNA in situ) PMID:38411929; 2 more
- Pigf (phosphatidylinositol glycan anchor biosynthesis, class F): (TS22, RNA in situ) PMID:14681479
- Pigh: (TS28, knock-in reporter) PMID:24194600
- Pigk (phosphatidylinositol glycan anchor biosynthesis, class K): (TS22, RNA in situ) PMID:14681479
- Pign: (TS28, RNA in situ) PMID:16602821
- Pigq: (TS22, RNA in situ) PMID:14681479; (TS28, knock-in reporter) PMID:24194600
- Pigs: (TS22, RNA in situ) PMID:14681479
- Pik3c2b: (TS22, RNA in situ) PMID:14681479
- Pik3c2g: (TS28, RNA in situ) PMID:15226823
- Pik3cd: (TS22, RNA in situ) PMID:14681479
- Pik3r1: (TS22, RNA in situ) PMID:14681479; (TS28, RNA in situ) PMID:16602821
- Pik3r3: (TS22, RNA in situ) PMID:14681479
- Pik3r5: (TS28, RNA in situ) PMID:15226823
- Pikfyve: (TS28, RNA in situ) PMID:15018809
- Pin1: (TS28, immunohistochemistry) PMID:22645310; (TS27, immunohistochemistry) PMID:22645310; 1 more
- Pink1 (PTEN induced putative kinase 1): (TS28, RNA in situ) PMID:20068297; (TS28, knock-in reporter) PMID:24194600; 1 more
- Pink1os: (TS28, RNA in situ) PMID:20068297
- Pinx1: (TS21, RNA in situ) PMID:16033648; (TS27, RNA in situ) PMID:16033648
- Pip4k2a: (TS22, RNA in situ) PMID:14681479; (TS28, RNA in situ) PMID:15018809
- Pip4k2b: (TS28, RNA in situ) PMID:15018809; (TS22, RNA in situ) PMID:14681479
- Pip4k2c: (TS28, knock-in reporter) PMID:24194600; (TS28, RNA in situ) PMID:15018809
- Pip5k1a: (TS22, RNA in situ) PMID:14681479
- Pip5k1c: (TS28, knock-in reporter) PMID:24194600; (TS22, RNA in situ) PMID:14681479
- Pipox: (TS22, RNA in situ) PMID:14681479
- Pirb: (TS23, immunohistochemistry) PMID:24449409

Identifier: EMAPA:17544
Parent terms: part of telencephalon; part of cerebral hemisphere gray matter
Child terms with annotated genes: cerebral cortex mantle layer (267); cerebral cortex marginal layer (387); cerebral cortex ventricular layer (2597); cortical subplate (267); cerebral cortex subventricular zone (1249); cerebral cortex ventricular zone (176); cortical plate (2464); cerebral cortex intermediate zone (978); cerebral cortex marginal zone (90); neocortex (3261); cerebral cortex vascular element (32); cortical preplate (98)
